Organism: Mus musculus
Source: miEAA, GO Annotations indirect mature

microRNAs (5):
mmu-miR-149-5p mmu-miR-181a-5p mmu-miR-297a-5p mmu-miR-34c-5p mmu-miR-9-5p

microRNA set: regulation of delayed rectifier potassium channel activity (GO:1902259)
